# multiple epiphyseal dysplasia 3

Organism: Rattus norvegicus
Source: Alliance of Genome Resources disease annotations
Evidence codes: IEA electronic annotation

A multiple epiphyseal dysplasia due to collagen 9 anomaly that has material basis in heterozygous mutation in the COL9A3 gene on chromosome 20q13.

Associated genes (1):
- Col9a3 (collagen type IX alpha 3 chain): implicated via orthology, IEA based on COL9A3 (Hsa)

Identifier: DOID:0070304
Synonyms: EDM3; multiple epiphyseal dysplasia 3 with or without myopathy
Parent terms: is a autosomal dominant disease; is a multiple epiphyseal dysplasia due to collagen 9 anomaly
